REVERSINE
Homo sapiens, Probes & Drugs

Targets (14):
- ADORA3 (adenosine A3 receptor): inhibitor; cellular pActivity 6.18
- AURKA (aurora kinase A): biochemical pActivity 6.68
- AURKB (aurora kinase B): biochemical pActivity 7.01
- AURKC (aurora kinase C): biochemical pActivity 6.4
- FFP: biochemical pActivity 5.15
- JAK1 (Janus kinase 1): biochemical pActivity 6.46
- JAK2 (Janus kinase 2): biochemical pActivity 5.89
- JAK3 (Janus kinase 3): biochemical pActivity 5.92
- KMT2A (lysine methyltransferase 2A): biochemical pActivity 4.9
- MAP2K1 (mitogen-activated protein kinase kinase 1): inhibitor; biochemical pActivity 8.1
- MEN1 (menin 1): biochemical pActivity 4.9
- RORC (RAR related orphan receptor C): biochemical pActivity 4.65
- TTK (TTK protein kinase): biochemical pActivity 8.4
- TYK2 (tyrosine kinase 2): biochemical pActivity 7.07; cellular pActivity 7.07
